Organism: Homo sapiens
Source: Harmonizome dataset PID Pathways
Set type: pathway
Association: protein-pathway associations from curated pathways
Measurement: association by literature curation

Genes (45):
FGG IL6 CRP TIMP1 SOCS3 PTPN11 PIK3CA STAT1 MAPK14 MCL1 VAV1 HCK HSP90B1 LMO4 AKT1 PIAS3 A2M IRF1 JUN JUNB TYK2 PIK3R1 FOXO1 PRKCD SOS1
MAP2K6 MAPK11 TNFSF11 FOS PIAS1 STAT3 GRB2 IL6R GAB2 JAK1 JAK2 MYC MITF GAB1 MAP2K4 RAC1 CEBPD LBP IL6ST CEBPB

Gene list: IL6-mediated signaling events
Link: http://public.ndexbio.org/#/network/e684d5d2-6193-11e5-8ac5-06603eb7f303
